Organism: Homo sapiens
Source: Alliance of Genome Resources disease annotations
Evidence codes: IAGP association of genotype and phenotype; IEA electronic annotation; IEP expression pattern

Associated genes (2):
- DES (desmin): implicated via orthology, IEA based on Des (Mmu), desma (Dre) | marker, IEP PMID:28341603 | implicated, IAGP
- LDB3 (LIM domain binding 3): implicated via orthology, IEA based on Ldb3 (Mmu)

Disease: myofibrillar myopathy 1
A myofibrillar myopathy that has material basis in heterozygous, homozygous, or compound heterozygous mutation in the desmin gene on chromosome 2q35.
Identifier: DOID:0080092
Synonyms: arrhythmogenic right ventricular cardiomyopathy 7; arrhythmogenic right ventricular dysplasia, familial, 7; ARVC7; ARVD7; autosomal recessive limb-girdle muscular dystrophy due to desmin deficiency; autosomal recessive limb-girdle muscular dystrophy type 2R
Parent terms: is a arrhythmogenic right ventricular cardiomyopathy; is a autosomal dominant disease; is a myofibrillar myopathy; is a autosomal recessive limb-girdle muscular dystrophy
